microRNA set: NONHSAG001753
Species: Homo sapiens
Database: miEAA, NPInter mature

microRNAs (12):
- hsa-miR-454-3p
- hsa-miR-3666
- hsa-miR-188-3p
- hsa-miR-130a-3p
- hsa-miR-301b-3p
- hsa-miR-4295
- hsa-miR-301a-3p
- hsa-miR-331-3p
- hsa-miR-4319
- hsa-miR-130b-3p
- hsa-miR-125b-5p
- hsa-miR-125a-3p
